Organism: Homo sapiens
Source: Rat Genome Database disease ontology annotations
Evidence codes: IAGP association of genotype and phenotype

Genes annotated directly (1):
- LEF1 (lymphoid enhancer binding factor 1): IAGP from ClinVar; IAGP from OMIM; IAGP from ClinVar PMID:25741868

Disease: Ectodermal dysplasia 17 with or without limb malformations
A disease characterized by hypohidrosis and hair and tooth anomalies, with milder nail changes. Caused by heterozygous mutation in the LEF1 gene on chromosome 4q25.
Identifier: DOID:9009345
Synonyms: ECTD17
Parent terms: is a hypohidrotic ectodermal dysplasia
